# neuroblast NB6-4

Organism: Drosophila melanogaster
Source: Alliance of Genome Resources curated wild-type expression

Neuroblast that generates only glia in abdominal segments and the maxillary segment and both neurons and glia in thoracic segments and the labial segment (Schmid et al., 1999; Becker et al., 2016). In the embryo, one of these cells can be found in each hemisegment from S2-A8 and A10 (Birkholz et al., 2013; Urbach et al., 2016; Becker et al., 2016). It does not produce a secondary lineage and, at least in thoracic segments, dies in late embryogenesis (Lacin and Truman, 2016).

Genes expressed here (10):
- dpn (deadpan): (embryonic stage 11, immunohistochemistry) PMID:10588877
- Dr (Drop): (embryonic stage 10, in situ reporter) PMID:9272951; (embryonic stage 11, in situ reporter) PMID:9272951; 3 more
- eg (eagle): (larval stage, in situ reporter) PMID:26975248; (embryonic stage, immunohistochemistry) PMID:26975248; 6 more
- en (engrailed): (embryonic stage 11, immunohistochemistry) PMID:18493305
- gcm (glial cells missing): (embryonic stage 17, in situ reporter) PMID:7553844; (embryonic stage 15, in situ reporter) PMID:7553844; 9 more
- gsb-n (gooseberry-neuro): (embryonic stage 11, immunohistochemistry) PMID:18493305
- kek1 (kekkon 1): (embryonic stage 10, in situ reporter) PMID:8812109; (embryonic stage 11, in situ reporter) PMID:8812109
- mid (midline): (embryonic stage 11, immunohistochemistry) PMID:19088087
- svp (seven up): (embryonic stage 11, in situ reporter) PMID:1295739
- toy (twin of eyeless): (embryonic stage, immunohistochemistry) PMID:26975248

Identifier: FBbt:00001399
Synonyms: lineage NB6-4 neuroblast; neuroblast NB6-4
Parent terms: is a stage 3 neuroblast; is a segmentally-repeated neuroblast
